Gene set: MEWO
Species: Homo sapiens
Database: Harmonizome dataset CCLE Cell Line Gene Mutation Profiles
Description: Human skin malignant melanoma cell line. (BRENDA Tissue and Enzyme Source Ontology, BTO_0003301)
Set type: cell line
Association: gene-cell line associations by mutation of gene in cell line
Measurement: gene mutation by hybrid capture sequencing

Genes (425):
ABCC3, ABL2, ACACA, ACACB, ACVR2B, ADAM17, ADAM18, ADAM22, ADAM28, ADAMTS18, ADAMTS19, ADAMTS20, ADAMTSL3, ADCK1, ADGRB3, ADGRG4, AFF3, AFF4, AGAP2, AIFM3, AKAP12, AKAP4, AKAP6, AKAP9, ALPK1,
ALPK2, AMER1, APBB1IP, ARHGEF7, ASPH, ASTN1, ATP10A, ATP13A5, ATP8B1, ATR, AURKC, BCAR1, BCR, BIRC6, BLNK, BMP4, BMPR1B, BOK, BRD3, BRD4, BRSK1, C1QTNF12, CAMK1G, CAMK2A, CAMK2D,
CAMK2G, CAMK4, CAMKK2, CAMKV, CARD9, CASK, CASP10, CASP9, CATSPERB, CCDC170, CCNA1, CD79A, CDC42BPA, CDC73, CDH11, CDK12, CDK13, CDK15, CDK2, CDK3, CDKN2A, CEP43, CERT1, CHD1, CHD5,
CHD8, CLK4, CLPTM1L, CLTCL1, CNTN6, CNTRL, COL3A1, COQ8A, CRP, CRYBG1, CSMD3, CSNK1G1, CSPG4, CTNNA2, CTNNB1, CTTN, CUBN, CXCR1, CYFIP1, CYP1B1, CYP27B1, DACH1, DAXX, DBN1, DCLK1,
DCLK2, DDB2, DGKB, DIABLO, DIP2C, DNAH8, DOCK3, DPYD, DST, DVL1, DYRK1A, EDNRA, EIF4EBP1, ELN, EP300, EPHA1, EPHA10, EPHA2, EPHA3, EPHA4, EPHA5, EPHA6, EPHA7, EPHB6, ERBB4,
ERG, ERN1, ERN2, ESR1, EXT2, F8, FANCA, FANCD2, FANCI, FANCM, FBN2, FGF1, FGFR1, FGFR2, FGFR3, FGR, FIP1L1, FLCN, FLI1, FLNC, FLT1, FMN2, FN1, FRK, GAB1,
GAK, GHR, GLI2, GLYATL2, GNAS, GPC3, GPHN, GRIA3, GRIN2A, GRIN2B, GRK5, GUCY2D, GUCY2F, HBD, HDAC4, HECW1, HEPH, HERC2, HGF, HIF1A, HIPK2, HIPK3, HSPB1, HUNK, IGF1R,
IKBKE, IL1R2, IL1RAP, IL21R, ILK, INHBA, INSR, ISG15, ITGA7, ITGB4, ITIH6, ITPR1, ITPR2, JAG2, KALRN, KAT6A, KAT6B, KDR, KLK7, KTN1, LAMA1, LATS1, LCP1, LDLR, LIMK2,
LRP1B, LRP2, LRRK2, MAGEB16, MAK, MAML2, MAML3, MAP3K1, MAP3K14, MAP3K21, MAP3K5, MAP3K9, MAP4K2, MAPK11, MAPK3, MAPK9, MAPKAPK3, MAPKBP1, MAST2, MAST4, MATK, MCL1, MECOM, MED13L, MGA,
MIEN1, MINK1, MITF, MKRN3, MLH1, MLLT3, MMP20, MSH6, MSN, MTCL1, MTUS2, MUSK, MYH1, MYH10, MYH11, MYLK3, MYO18B, MYO3A, MYT1, NACA, NAV3, NCAM1, NCAPD3, NCOA1, NCOA3,
NEK10, NEK11, NEK3, NEK7, NEXMIF, NF1, NFATC1, NGF, NIM1K, NIN, NIPBL, NLRP10, NOS2, NOTCH1, NOTCH3, NPAP1, NPR1, NR1H2, NR3C1, NRK, NUAK1, NUMA1, NUP210, NUP214, NUTM1,
OBSCN, OR2L13, OR4E2, ORMDL3, PAK3, PAK5, PAPPA, PAX3, PAX5, PAX8, PCDH15, PCNA, PDE4DIP, PDGFA, PDGFRA, PDK4, PEAK1, PER1, PHF3, PHIP, PI4KA, PIK3C2B, PIK3C2G, PIP5K1A, PIP5K1B,
PIP5K1C, PKHD1, PLCB2, PMS1, PNMT, PREX2, PRKACG, PRKCA, PRKCQ, PRKD1, PRKDC, PRKG1, PRKG2, PSEN1, PSMA4, PTCH1, PTCH2, PTK6, PTPN22, PTPRD, PTPRT, PTPRU, RAB15, RAG1, RANBP17,
RAPGEF2, RASA3, RASGRF2, RBL2, RBPJ, RCBTB2, RELA, RHOH, RIMS2, RIOK1, RIPK3, RIPK4, RNASEL, ROBO1, ROBO2, ROS1, RPGRIP1, RPS6KA2, RPS6KA3, RPS6KA5, RPS6KA6, RPS6KC1, RPS6KL1, RYK, SACS,
SCYL3, SEMA3B, SEMA5B, SEPTIN3, SEPTIN9, SIK2, SIK3, SIX4, SKP2, SLC29A1, SMO, SMURF2, SPEG, SPEN, SRC, STAC2, STK25, STK31, STK32A, STK32C, STK33, STK38, STRADA, SULF2, SYK,
TAB1, TAF1L, TBX18, TCEA1, TEK, TENM1, TERT, TET1, TEX14, TG, TGFB1, TGS1, THRAP3, TIAM1, TIE1, TLK1, TLR4, TMEM74, TNFRSF17, TNFRSF8, TNIK, TNK1, TNN, TP53, TP63,
TRAF2, TRIB3, TRIM42, TRIM67, TRPM7, TRPM8, TRPS1, TSSK1B, TTN, TYK2, TYRO3, ULK4, UNC13C, UNC79, USP6, VEGFC, VRK3, WEE1, WNK1, WNK3, XPO4, YWHAH, ZAP70, ZNF384, ZNF521
